GO term: precatalytic spliceosome
Species: Rattus norvegicus
Database: Gene Ontology annotations
Description: A spliceosomal complex that is formed by the recruitment of a preassembled U5-containing tri-snRNP to the prespliceosome. Although all 5 snRNPs are present, the precatalytic spliceosome is catalytically inactive. The precatalytic spliceosome includes many proteins in addition to those found in the associated snRNPs.
Identifier: GO:0071011
Parent terms: is a spliceosomal complex
Child terms with annotated genes: U2-type precatalytic spliceosome (53); U12-type precatalytic spliceosome (38)
Aspect: cellular component
Evidence codes: IBA biological aspect of ancestor; IEA electronic annotation; ISO sequence orthology

Genes annotated directly (2):
- Linc00176 (long intergenic non-protein coding RNA 176): part of, IEA
- Kin (Kin17 DNA and RNA binding protein): is active in, ISO

Genes annotated directly: part of, IBA; ISO (6):
Snrpgl1, Snu13, Snrpg, Phf5a, Snrpd2, Sf3b4

Genes annotated directly: part of, IEA; ISO (22):
Sf3a1, Prpf3, Sf3b3, Sf3a2, Lsm2, Snrpa, Eftud2, Lsm7, Usp39, Snrpf, Snrnp40, Ddx23, Snrnp200, Sf3b6, Snrpb2, Lsm4, Rbm42, Prpf8, Sf3b1, Prpf31, Snrpb, Sf3b2

Genes annotated directly: part of, IBA; IEA; ISO (6):
- Lsm3 (LSM3 homolog, U6 small nuclear RNA and mRNA degradation associated)
- Prpf38a (pre-mRNA processing factor 38A)
- Prpf4 (pre-mRNA splicing tri-snRNP complex factor PRPF4)
- Sart1 (spliceosome associated factor 1, recruiter of U4/U6.U5 tri-snRNP)
- Sf3b5 (splicing factor 3b, subunit 5)
- Snrnp70 (small nuclear ribonucleoprotein U1 subunit 70)

Genes annotated directly: part of, ISO (13):
Lsm5, Lsm8, Naa12, Prpf6, Sf3a3, Snrnp27, Snrpa1, Snrpc, Snrpd1, Snrpd3, Snrpe, Snrpepl2, Txnl4a

Genes annotated directly: part of, IBA (11):
LOC120100604, Prpf38b, Snrpd3l1, ENSRNOG00000063412, Smu1, LOC100910341, LOC120098617, Snu13l1, Snrnp35, Rbmx2, Wbp4

Further genes annotated to more specific terms (19):
Bud13, Cenatac, Cwc22, Cwc27, Dhx16, Ik, Magohb, Mfap1a, Pdcd7, Prpf4b, Rnf113a1, Scnm1, Snip1, Snrnp25, Snrnp48, Srrm2, Txnl4b, Zmat2, Zmat5
